Organism: Homo sapiens
Source: ChEA3 tissue library, colon
Content: genes co-expressed with the factor in samples of this tissue

Co-expressed genes (300):
ASCL1, DLK1, SCGB1A1, GRP, CLDN6, CER1, OLIG3, KRTAP1-3, SRY, EFNB3, SOX2, KIF1A, SLC35D3, OR12D2, KCNF1, GPHA2, AKAIN1, CIMIP1, NR0B1, MEX3A, MAGEL2, AC073069.2, CAPSL, IRX5, GEMIN8P3,
SV2A, FZD10, RP11-434D2.8, BCRP7, RPSAP33, NRBF2P1, LCE2D, CLK3P2, GNG5P3, OR4Q1P, SNAP25, GNG5B, KRTAP10-11, SHH, C6orf118, NF1P11, RP11-560B16.5, INSM1, AC008753.3, ST8SIA3, RP11-74K11.1, RP11-1060J15.3, RP11-420K14.1, RTP5, ARHGEF33,
CFAP90, TAC1, RSPH4A, SLAIN1, SYT4, CFC1, AC005014.5, HDGFL1, UBQLN4P1, VWA5B2, LDHAL6EP, PPIAP29, RPL12P2, FREM2, MYF5, SALL2, BCL9, COL2A1, ELAVL2, TFAP2B, ADGRA1, CFC1B, NUDT11, FOXJ1, IGFBP2,
SOX1, CRY1, HSPB1P2, RPRM, HNRNPCL1, RP11-524L6.2, POU3F3, DLL3, SLIT1, MSI1, SERBP1P5, DNALI1, RP11-356M20.2, ASPNAT, AC012066.1, PPM1E, CERS1, ZIC3, LHX9, CCDC160, IGFBPL1, RNF5P1, TENM2, PCDHB2, IRX3,
TMEM151B, DNAJB1P1, LRRN1, GPR37, SEZ6L, MAGED1, COL26A1, SBK1, AC111200.7, ACTRT1, CRB2, STX1A, PLEKHG4B, RCOR2, SLC26A9, PHB1P10, AC254944.1, WIF1, RP11-344E13.1, MAPK8IP1, RTL5, PCDHB5, HOXC12, XKR7, ZIC1,
CFAP126, HS3ST5, HNRNPA1, ODAD4, AC103564.6, TUB, SDK2, RP11-359E7.3, IGFBP5, KIF5C, CENPVL1, RP11-141O19.1, TTC9, KIF3C, MYT1, WASF3, IGF2BP1, NNAT, SALL4, MAGED4B, SPSB4, SOX14, PIANP, CDK5R2, CFAP95,
INA, BSN, ENSA, PSMC1P3, PCDHA7, RP11-191H23.1, NACAD, VANGL2, ELOVL2, BEX1, CHCHD2P9, GRIA2, HMX2, MAGED2, PAX3, KCNH7, HES6, ZNF48, CRMP1, RP11-255I10.1, MLLT11, BARHL2, FBLL1, CELF3, CRABP1,
GNG4, TUBB2B, CCDC184, RP11-810K23.10, FABP5P11, SYT9, RIMS4, SMARCD1, DRD2, LRATD2, TAGLN3, SCG3, CAMKV, CELSR2, INHA, AMER1, RP11-290L1.4, POU3F2, RP11-810K23.7, CACNG4, ZIC4, AC023491.2, CD276, NF1P7, PLPPR3,
RP11-17M15.4, PKIA, NEFL, FNDC5, IGDCC3, EPHA8, APLP1, NXPH1, TUBA1A, PNMA8A, HMGA1P8, RP11-536C10.20, KLHL41, SMO, LRRN3, RP11-579D7.8, SEPTIN3, ST8SIA2, FAM181A, CIMAP3, CNIH2, KCNH8, SYP, PCDHA11, NSG2,
SHISA7, TNFRSF19, GPM6B, HOXC11, TMEM183AP1, MSANTD3-TMEFF1, MED15P1, RP11-810K23.9, DSG1, CCDC140, LAMP5, NCAN, GJA1P1, TEKT2, PCBP4, IRX1, OR2H2, ZBTB12, NKAIN4, TMEM200C, MAP6, ILDR2, GRIK3, CCL2, GPC2,
WASF1, BX842568.2, CTAG2, PHF21B, GDAP1L1, DPYSL5, HSP90AB3P, NEUROD4, KNOP1P3, GTF2IP6, NF1P4, NPM1P19, BTBD17, TPPP3, GPC4, ELAVL3, RP11-108B14.4, ZNF300, RARB, TAC3, PRR36, BCAM, SCRT1, FGFBP3, ADCY1,
DPYSL4, GPR173, TMEFF1, PATZ1, RHBDL3, KRTAP19-3, LA16C-60G3.8, NHLH1, CALCA, RPS17P5, PRMT6, C1orf105, LRRC63, ARNT2, STXBP1, ENO2, SCML2, SCRT2, NEUROG1, PJA1, RAX, NKAIN1, KRT37, PHF8, LOC102724560

Transcription factor: SOX21 (SRY-box transcription factor 21)
